microRNA: rno-miR-135a-5p
Species: Rattus norvegicus
Database: miRDB v6.0
Method: targets predicted by MirTarget, scored from 50 to 100; a score above 80 is most likely real

Predicted targets, score 80 to 90 (56):
- C19h1orf198 (similar to human chromosome 1 open reading frame 198)
- C1h6orf120 (similar to human chromosome 6 open reading frame 120)
- C2cd2 (C2 calcium-dependent domain containing 2)
- Camk1g (calcium/calmodulin-dependent protein kinase IG)
- Ccsap (centriole, cilia and spindle-associated protein)
- Chsy1 (chondroitin sulfate synthase 1)
- Creb5 (cAMP responsive element binding protein 5)
- Elk3 (ETS transcription factor ELK3)
- Elovl6 (ELOVL fatty acid elongase 6)
- Ercc6 (ERCC excision repair 6, chromatin remodeling factor)
- Esrra (estrogen related receptor, alpha)
- Garin1b (golgi associated RAB2 interactor 1B)
- Gria3 (glutamate ionotropic receptor AMPA type subunit 3)
- Grid2 (glutamate ionotropic receptor delta type subunit 2)
- Igf2bp2 (insulin-like growth factor 2 mRNA binding protein 2)
- Ints2 (integrator complex subunit 2)
- Kcnj6 (potassium inwardly-rectifying channel, subfamily J, member 6)
- Kcnmb1 (potassium calcium-activated channel subfamily M regulatory beta subunit 1)
- Kctd1 (potassium channel tetramerization domain containing 1)
- Lats2 (large tumor suppressor kinase 2)
- Lmbrd2 (LMBR1 domain containing 2)
- Lzts1 (leucine zipper tumor suppressor 1)
- Man1a1 (mannosidase, alpha, class 1A, member 1)
- Mapre2 (microtubule-associated protein, RP/EB family, member 2)
- Mtmr2 (myotubularin related protein 2)
- Mtss1 (MTSS I-BAR domain containing 1)
- Nags (N-acetylglutamate synthase)
- Ncln (nicalin)
- Ndrg4 (NDRG family member 4)
- P2ry6 (pyrimidinergic receptor P2Y6)
- Pde7a (phosphodiesterase 7A)
- Pggt1b (protein geranylgeranyltransferase type I subunit beta)
- Pik3cd (phosphatidylinositol-4,5-bisphosphate 3-kinase, catalytic subunit delta)
- Pik3r2 (phosphoinositide-3-kinase regulatory subunit 2)
- Rap1gds1 (Rap1 GTPase-GDP dissociation stimulator 1)
- Rfk (riboflavin kinase)
- Runx2 (RUNX family transcription factor 2)
- Sema3e (semaphorin 3E)
- Slc12a6 (solute carrier family 12, member 6)
- Slc25a5 (solute carrier family 25 member 5)
- Slc5a7 (solute carrier family 5 member 7)
- Slc8a1 (solute carrier family 8 member A1)
- Slc9a9 (solute carrier family 9 member A9)
- Srgn (serglycin)
- Syt3 (synaptotagmin 3)
- Thrb (thyroid hormone receptor beta)
- Tmem97 (transmembrane protein 97)
- Tnpo1 (transportin 1)
- Trappc8 (trafficking protein particle complex subunit 8)
- Ubox5 (U-box domain containing 5)
- Usp15 (ubiquitin specific peptidase 15)
- Vamp2 (vesicle-associated membrane protein 2)
- Zdhhc6 (zDHHC palmitoyltransferase 6)
- Zfp322a (zinc finger protein 322a)
- Zfp385b (zinc finger protein 385B)
- Zfp518a (zinc finger protein 518A)

Predicted targets, score 90 to 100 (37):
- Abce1 (ATP binding cassette subfamily E member 1)
- Ado (2-aminoethanethiol dioxygenase)
- Arhgap11a (Rho GTPase activating protein 11A)
- Atg14 (autophagy related 14)
- Bsn (bassoon (presynaptic cytomatrix protein))
- Chd1 (chromodomain helicase DNA binding protein 1)
- Cplx1 (complexin 1)
- Cttnbp2 (cortactin binding protein 2)
- Dag1 (dystroglycan 1)
- Depdc1 (DEP domain containing 1)
- Entpd4 (ectonucleoside triphosphate diphosphohydrolase 4)
- Foxn3 (forkhead box N3)
- Hps5 (HPS5, biogenesis of lysosomal organelles complex 2 subunit 2)
- Kcnab3 (potassium voltage-gated channel subfamily A regulatory beta subunit 3)
- Kcnd1 (potassium voltage-gated channel subfamily D member 1)
- Kcns3 (potassium voltage-gated channel, modifier subfamily S, member 3)
- Mob1b (MOB kinase activator 1B)
- Nherf2 (NHERF family PDZ scaffold protein 2)
- Nr3c2 (nuclear receptor subfamily 3, group C, member 2)
- Ntng1 (netrin G1)
- Orc5 (origin recognition complex, subunit 5)
- Rbak (RB-associated KRAB zinc finger)
- Rgl1 (ral guanine nucleotide dissociation stimulator like 1)
- Rnf138 (ring finger protein 138)
- Sdcbp (syndecan binding protein)
- Shisa7 (shisa family member 7)
- Slc12a3 (solute carrier family 12 member 3)
- Slc24a2 (solute carrier family 24 member 2)
- Slc30a4 (solute carrier family 30 member 4)
- Slc6a5 (solute carrier family 6 member 5)
- Smim13 (small integral membrane protein 13)
- Ssr1 (signal sequence receptor subunit 1)
- Tmem135 (transmembrane protein 135)
- Topors (TOP1 binding arginine/serine rich protein, E3 ubiquitin ligase)
- Tp63 (tumor protein p63)
- Zbtb44 (zinc finger and BTB domain containing 44)
- Zranb2 (zinc finger RANBP2-type containing 2)
